# copper-dependent protein binding (GO:0032767)

Organism: Mus musculus
Source: miEAA, GO Annotations indirect mature

microRNAs (9):
mmu-miR-124-3p, mmu-miR-15a-5p, mmu-miR-1b-5p, mmu-miR-466b-3p, mmu-miR-466c-3p, mmu-miR-466f-3p, mmu-miR-466m-3p, mmu-miR-466o-3p, mmu-miR-466p-3p
